GO Biological Process Annotations 2025
Organism: Homo sapiens
Source: Harmonizome
curated annotations of genes with biological processes

FMN2, SPIRE1, SPIRE2 (formin-nucleated actin cable organization)
CHORDC1, NHLRC1, URI1 (negative regulation of phosphatase activity; Any process that decreases the rate or frequency of phosphatase activity. Phosphatases catalyze the hydrolysis of phosphoric monoesters, releasing inorganic phosphate. (Gene Ontology, GO_0010923))
RBM4 (cap-independent translational initiation of linear mRNA)
PEX16 (ER-dependent peroxisome organization; A process of peroxisome organization in which assembly or arrangement of constituent parts takes place in the endoplasmic reticulum. (Gene Ontology, GO_0032581))
DACT1 (regulation of beta-catenin-TCF complex assembly)
CTTNBP2NL, FILIP1, FILIP1L, LUZP1, SACK1H (protein localization to cytoskeleton; A process in which a protein is transported to, or maintained in, a location within the cytoskeleton. (Gene Ontology, GO_0044380))
CAV1, CYP46A1, FLOT2, MYADM, RFTN1, ZDHHC2 (protein localization to membrane raft; A process in which a protein is transported to, or maintained in, a location within a membrane raft. (Gene Ontology, GO_1903044))
NT5DC2 (negative regulation of dopamine biosynthetic process)
PTK2B, XCL1 (regulation of B cell chemotaxis; Any process that modulates the frequency, rate or extent of B cell chemotaxis. (Gene Ontology, GO_2000537))
NOTCH1 (venous endothelial cell differentiation; The process in which a relatively unspecialized endothelial cell acquires specialized features of a venous endothelial cell, a thin flattened cell that lines the inside surfaces of veins. (Gene Ontology, GO_0060843))
APELA, APLN, APLNR (apelin receptor signaling pathway)
TNKS (negative regulation of telomeric DNA binding)
NAGK, RENBP (mannosamine metabolic process; The chemical reactions and pathways involving mannosomine, 2-amino-2-deoxymannose; the D-isomer is a constituent of neuraminic acids as well as mucolipids and mucoproteins. (Gene Ontology, GO_0006050))
PUS1, PUS10, PUS3, PUS7, PUSL1, RPUSD4 (tRNA pseudouridine synthesis; The intramolecular conversion of uridine to pseudouridine in a tRNA molecule. (Gene Ontology, GO_0031119))
ANXA1, HMGB1, XKR8 (neutrophil clearance; The selective elimination of senescent neutrophils from the body by autoregulatory mechanisms. (Gene Ontology, GO_0097350))
PNPLA1 (omega-hydroxyceramide biosynthetic process)
E2F7, E2F8 (positive regulation of DNA endoreduplication; Any process that activates or increases the frequency, rate or extent of DNA endoreduplication. (Gene Ontology, GO_0032877))
NRXN1 (regulation of presynaptic active zone assembly)
TMEM106A (CD86 biosynthetic process)
MTERF1, MTERF2 (termination of mitochondrial transcription; The process in which the synthesis of an RNA molecule using a mitochondrial DNA template is completed. (Gene Ontology, GO_0006393))
AGER, HMGB1, LGALS1, LGALS3, LGALS9 (positive regulation of dendritic cell differentiation; Any process that activates or increases the frequency, rate or extent of dendritic cell differentiation. (Gene Ontology, GO_2001200))
PLD6, TDRD1, TDRD5, TDRD6, TDRD7, TDRKH (P granule organization; A process that is carried out at the cellular level which results in the assembly, arrangement of constituent parts, or disassembly of polar granules, cytoplasmic, non-membranous RNA/protein complex aggregates in the primordial germ cells of many higher eukaryotes. (Gene Ontology, GO_0030719))
HINT1 (ribonucleotide catabolic process; The chemical reactions and pathways resulting in the breakdown of a ribonucleotide, a compound consisting of ribonucleoside (a base linked to a ribose sugar) esterified with a phosphate group at either the 3' or 5'-hydroxyl group of the sugar. (Gene Ontology, GO_0009261))
DCT, OCA2, SLC45A2, TYR (melanin biosynthetic process from tyrosine; The chemical reactions and pathways resulting in the formation of melanin from other compounds, including tyrosine. (Gene Ontology, GO_0006583))
TOMM20, TOMM20L (tRNA import into mitochondrion)
PRKN, RAB7A (negative regulation of endosome organization)
NAA80, SETD3, TRIOBP (actin modification; Covalent modification of an actin molecule. (Gene Ontology, GO_0030047))
CALCOCO2, LGALS8, RNF213 (xenophagy)
ADCY8 (olfactory learning; Any process in an organism in which a relatively long-lasting adaptive behavioral change occurs in response to (repeated) exposure to an olfactory cue. (Gene Ontology, GO_0008355))
ATM, LRRC8A, RAG1, RAG2 (pre-B cell differentiation; The process in which a precursor cell type acquires the specialized features of a pre-B cell. Pre-B cells follow the pro-B cell stage of immature B cell differentiation and undergo rearrangement of heavy chain V, D, and J gene segments. (Gene Ontology, GO_0002329))
